Organism: Drosophila melanogaster
Source: Alliance of Genome Resources curated wild-type expression

Genes expressed here (12):
- ac (achaete): (embryonic stage, in situ reporter) PMID:17457927
- B52 (B52): (embryonic stage 17, RNA in situ) PMID:27725692
- cno (canoe): (embryonic stage 13, immunohistochemistry) PMID:22815517; (dorsal closure stage, immunohistochemistry) PMID:22815517; 4 more
- Fas2 (Fasciclin 2): (embryonic stage 13, immunohistochemistry) PMID:1913818; (embryonic stage 13, in situ reporter) PMID:1913818
- fkh (fork head): (embryonic stage 12, in situ reporter) PMID:17239821; (embryonic stage 15, in situ reporter) PMID:17239821; 5 more
- ftz (fushi tarazu): (embryonic stage 15, in situ reporter) PMID:20040486; (embryonic stage 16, in situ reporter) PMID:20040486; 2 more
- futsch (futsch): (embryonic stage 11, immunohistochemistry) PMID:10839355
- Hsp23 (Heat shock protein 23): (embryonic stage 13, in situ reporter) PMID:14617383; (embryonic stage 13, RNA in situ) PMID:14617383; 1 more
- N (Notch): (embryonic stage 13, immunohistochemistry) PMID:21447553
- odd (odd skipped): (embryonic stage 17, immunohistochemistry) PMID:27725692
- robo1 (roundabout 1): (embryonic stage 14, immunohistochemistry) PMID:9458045; (embryonic stage 13, immunohistochemistry) PMID:9458045; 4 more
- vn (vein): (embryonic stage 12, immunohistochemistry) PMID:11709188; (embryonic stage 14, immunohistochemistry) PMID:11709188; 6 more

Further genes annotated to more specific terms (5):
fru, HGTX, Abd-B, abd-A, Ilp7

Structure: dMP2 neuron
Primary neuron that differentiates from neuroblast MP2 and projects posteriorly (Thomas et al., 1984). Axons from dMP2 neurons innervate the hindgut, forming two fascicles that extend on opposite sides of the hindgut (Miguel-Aliaga et al., 2008). By the adult stage, arbors have formed that innervate the anterior intestines and the rectum. dMP2 neurons perform a pioneer function in embryos then undergo apoptosis in all but segments A6-A9 (Miguel-Aliaga et al., 2008).
Identifier: FBbt:00001602
Parent terms: is a ectodermal derivative; is a primary neuron; is a CNS neuron
Child terms with annotated genes: larval dMP2 Ilp7 neuron (6); adult dMP2 Ilp7 neuron (4)
